Organism: Homo sapiens
Source: Harmonizome dataset GO Biological Process Annotations 2015
Set type: biological process

Genes (8):
- ABCA7 (ATP binding cassette subfamily A member 7)
- ALOX15 (arachidonate 15-lipoxygenase)
- C2 (complement C2)
- C3 (complement C3)
- CCL2 (C-C motif chemokine ligand 2)
- HMGB1 (high mobility group box 1)
- ITGAV (integrin subunit alpha V)
- MFGE8 (milk fat globule EGF and factor V/VIII domain containing)

Gene set: regulation of apoptotic cell clearance
Any process that modulates the frequency, rate or extent of apoptotic cell clearance. (Gene Ontology, GO_2000425)
Link: http://amigo.geneontology.org/amigo/term/GO:2000425
